Organism: Macaca mulatta
Source: Gene Ontology annotations
Aspect: biological process
Evidence codes: IEA electronic annotation

Genes annotated directly: involved in, IEA (10):
CDH1, CDH2, CDH5, CDHR2, CTNNB1, CTNND1, FER, FLOT1, MMP24, PLEKHA7

GO term: cell-cell adhesion mediated by cadherin
The attachment of one cell to another cell via a cadherin, transmembrane proteins having repeating extracellular calcium ion binding domains.
Identifier: GO:0044331
Parent terms: is a cell-cell adhesion
